microRNA set: Hoxb9
Species: Mus musculus
Database: miEAA, miRTarBase mature

microRNAs (1):
mmu-miR-384-3p
